TSC2 (Homo sapiens): relations recorded in curated interaction databases

TSC2 interacts with ACTN2 (IntAct/BioGRID) [PMID 21653829]; AKT1 (BIND/BioGRID/HPRD) [PMID 12150915, 12438239, 15342917]; AKT2 (HPRD) [PMID 12167664]; AKT3 (HPRD) [PMID 12167664]; ALDH3A2 (BioGRID) [PMID 26186194]; ANKRD35 (IntAct/BioGRID) [PMID 21653829]; APEX1 (BioGRID) [PMID 28986522]; AXIN1 (BioGRID/HPRD) [PMID 12511557]; BTG3 (IntAct) [PMID 35914814]; C3orf18 (BioGRID) [PMID 33961781]; CALM1 (BioGRID) [PMID 11811958, 15851513]; CALM2 (BioGRID) [PMID 11811958, 15851513]; CALM3 (BioGRID) [PMID 11811958, 15851513]; CAV1 (BioGRID) [PMID 12147258]; CBFB (BioGRID) [PMID 31253590]; CBL (BioGRID) [PMID 20622121]; CBY1 (IntAct/BioGRID) [PMID 27173435]; CBY2 (BioGRID) [PMID 24722188]; CCNA2 (BioGRID) [PMID 11444800]; CCNB1 (BioGRID) [PMID 11444800]; CCND1 (IntAct/BioGRID/HPRD) [PMID 16357142, 26977878]; CCND2 (BioGRID) [PMID 16357142]; CCND3 (BioGRID) [PMID 16357142]; CCNF (BioGRID) [PMID 36114006]; CD226 (BioGRID) [PMID 33961781].
TSC2 interacts with CD79B (IntAct/BioGRID) [PMID 28514442, 33961781]; CD83 (IntAct/BioGRID) [PMID 28514442, 33961781]; CDK1 (BioGRID) [PMID 11444800]; CDK4 (IntAct) [PMID 26977878]; CDKN1B (BioGRID/HPRD) [PMID 15355997, 17470459]; CIAO1 (BioGRID) [PMID 23891004]; CIAO2A (BioGRID) [PMID 33961781]; CLEC16A (BioGRID) [PMID 36538041]; COL20A1 (IntAct/BioGRID) [PMID 28514442, 33961781]; CTDP1 (IntAct/BioGRID) [PMID 31240132]; CUL3 (BioGRID) [PMID 35563538]; CUL4A (HPRD) [PMID 18381890]; CYB5B (BioGRID) [PMID 33961781]; DAPK1 (IntAct/BioGRID) [PMID 21134130]; DGCR2 (BioGRID) [PMID 33961781]; DNAAF10 (BioGRID) [PMID 28561026]; DNAI2 (BioGRID) [PMID 33961781]; DOCK7 (HPRD) [PMID 15963462]; DUSP16 (BioGRID) [PMID 33961781]; DYRK1A (BioGRID) [PMID 30773093, 31024071]; EDEM1 (BioGRID) [PMID 32423001]; EEF1A1 (IntAct/BioGRID) [PMID 21653829]; EEF1AKMT3 (BioGRID) [PMID 33961781]; EFNB1 (BioGRID) [PMID 33961781]; ESR1 (BioGRID/HPRD) [PMID 15039427, 15851513].
TSC2 interacts with FAM221B (IntAct/BioGRID) [PMID 28514442, 33961781]; FBXL6 (HPRD) [PMID 18381890]; FBXW5 (BioGRID) [PMID 18381890, 24372178]; FOXO1 (BioGRID) [PMID 17077083]; GAPDH (IntAct/BioGRID) [PMID 21653829]; GPR17 (BioGRID) [PMID 33961781]; GPR182 (BioGRID) [PMID 33961781]; GRB2 (IntAct/BioGRID) [PMID 18230642, 18624398]; GSK3B (BioGRID/HPRD) [PMID 12511557, 16959574]; GYPA (BioGRID) [PMID 33961781]; HAX1 (BioGRID) [PMID 32877691]; HCST (BioGRID) [PMID 33961781]; HECW2 (BioGRID) [PMID 24163370]; HERC1 (BioGRID) [PMID 16464865]; HTRA1 (IntAct) [PMID 21622153]; LAMP2 (BioGRID) [PMID 34079125]; LAMP3 (BioGRID) [PMID 34079125]; LAMTOR1 (BioGRID) [PMID 34079125]; LMBR1L (BioGRID) [PMID 31073040]; LNX1 (BioGRID) [PMID 22889411]; MAPK1 (BIND/BioGRID/HPRD) [PMID 15851026]; MAPK3 (HPRD) [PMID 15342917]; MAPKAPK2 (HPRD) [PMID 12582162]; MAX (BIND) [PMID 12808131]; MDFI (BioGRID) [PMID 24722188].
TSC2 interacts with MKRN1 (IntAct/BioGRID) [PMID 21653829]; MORF4L1 (BioGRID) [PMID 33961781]; MPL (BioGRID) [PMID 33961781]; MRPL21 (IntAct/BioGRID) [PMID 21653829]; MUL1 (BioGRID) [PMID 33961781]; MYC (BIND) [PMID 12808131]; NEK1 (BIND/IntAct/BioGRID/HPRD) [PMID 14690447]; NPTN (BioGRID) [PMID 33961781]; NTRK1 (BioGRID) [PMID 25921289]; NUP155 (BioGRID) [PMID 34079125]; OCIAD1 (BioGRID) [PMID 33961781]; OPALIN (BioGRID) [PMID 33961781]; OTULIN (BioGRID) [PMID 31504727]; P4HA2 (IntAct/BioGRID) [PMID 28514442]; P4HA3 (IntAct/BioGRID) [PMID 28514442, 33961781]; PAM (BioGRID/HPRD) [PMID 14559897]; PHLDB1 (IntAct/BioGRID) [PMID 21653829]; PICK1 (IntAct/BioGRID) [PMID 21653829]; PIH1D1 (BioGRID) [PMID 28515276]; PIN1 (IntAct/BioGRID) [PMID 21900206]; PJA2 (BioGRID) [PMID 35918402]; PLEKHA4 (BioGRID) [PMID 31091453]; PLEKHM1 (IntAct/BioGRID) [PMID 33452816]; PLK1 (BioGRID/HPRD) [PMID 16339216]; PLK2 (BioGRID) [PMID 20054236].
TSC2 interacts with PNKD (IntAct/BioGRID) [PMID 26186194, 28514442]; POU5F1 (BioGRID) [PMID 26687479]; PPP1CA (IntAct/BioGRID) [PMID 19389623, 29764992]; PPP2CA (HPRD) [PMID 17163575]; PPP4R1L (BioGRID) [PMID 33961781]; PRKAA1 (BioGRID) [PMID 14651849, 15261145, 28059666]; PRKCSH (IntAct/BioGRID) [PMID 26186194, 28514442, 33961781]; PTK2 (BioGRID/HPRD) [PMID 17043358]; PTPN11 (BioGRID) [PMID 19299420]; RAB5A (BioGRID/HPRD) [PMID 9045618, 12147258]; RAB7A (BioGRID) [PMID 34432599]; RAB9A (BioGRID) [PMID 34079125]; RABEP1 (HPRD) [PMID 9045618]; RALA (BioGRID) [PMID 12842888]; RAP1A (BioGRID) [PMID 12147258, 12842888]; RHEB (BIND/BioGRID/HPRD) [PMID 12771962, 12820960, 12842888, 12869586, 15854902, 17077083 and 1 more]; RHOB (BioGRID) [PMID 30297842]; RIPK4 (IntAct/BioGRID) [PMID 26972000]; RNF123 (BioGRID) [PMID 29676528]; RP2 (IntAct/BioGRID) [PMID 26186194, 28514442, 33961781]; RPL4 (IntAct/BioGRID) [PMID 21653829]; RPS6KA1 (BioGRID/HPRD) [PMID 15342917, 15757502]; RPSA (IntAct/BioGRID) [PMID 21653829]; RRAGA (BioGRID) [PMID 24529380, 25936802]; RRAGB (BioGRID) [PMID 24529380].
TSC2 interacts with RRAGC (BioGRID) [PMID 24529380]; RRAGD (BioGRID) [PMID 24529380]; RUVBL2 (BioGRID) [PMID 28561026]; SEC61B (HPRD) [PMID 18381890]; SEMA4C (BioGRID) [PMID 33961781]; SEPTIN4 (IntAct/BioGRID) [PMID 21653829]; SERINC3 (HPRD) [PMID 18381890]; SERPINI1 (IntAct/BioGRID) [PMID 21653829]; SFN (IntAct/BioGRID/HPRD) [PMID 12438239, 36931259]; SGK1 (IntAct) [PMID 27451907]; SIGLECL1 (IntAct/BioGRID) [PMID 28514442, 33961781]; SIRT1 (IntAct/BioGRID) [PMID 20169165]; SLC13A3 (IntAct/BioGRID) [PMID 21653829]; SMAD2 (BioGRID/HPRD) [PMID 15066998]; SMAD3 (BioGRID/HPRD) [PMID 15066998]; SPINT2 (BioGRID) [PMID 26186194]; SSC4D (IntAct/BioGRID) [PMID 21653829]; SUPT6H (BioGRID) [PMID 19299420]; TAF1 (BIND) [PMID 12808131]; TBC1D7 (IntAct/BioGRID/HPRD) [PMID 17658474, 26186194, 28514442, 28561026, 33961781]; TBK1 (BioGRID) [PMID 28716898]; TGOLN2 (BioGRID) [PMID 35696571]; TIGAR (BioGRID) [PMID 22939629]; TK1 (IntAct/BioGRID) [PMID 21900206]; TMED5 (BioGRID) [PMID 33961781].
TSC2 interacts with TMEM9 (BioGRID) [PMID 33961781]; TNFSF13B (IntAct/BioGRID) [PMID 30833792]; TOP3B (BioGRID) [PMID 35748872]; TRIM55 (IntAct/BioGRID) [PMID 31391242]; TRIM63 (IntAct/BioGRID) [PMID 31391242]; TRIM67 (BioGRID) [PMID 36215168]; TSC1 (BIND/IntAct/BioGRID/HPRD) [PMID 9580671, 9809973, 10807585, 10915759, 11175345, 11290735 and 30 more]; TSPAN10 (BioGRID) [PMID 33961781]; UBE3A (BioGRID) [PMID 15175323, 18298802]; USPL1 (IntAct/BioGRID) [PMID 21653829]; YWHAB (BIND/IntAct/BioGRID/HPRD) [PMID 12176984, 12364343, 12438239, 12468542, 12582162, 15324660 and 8 more]; YWHAE (BIND/IntAct/BioGRID/HPRD) [PMID 12176984, 12438239, 17979178, 19608861, 35271311, 36931259]; YWHAG (BIND/IntAct/BioGRID/HPRD) [PMID 12176984, 12438239, 28514442, 28561026, 33961781, 35271311 and 1 more]; YWHAH (BIND/IntAct/BioGRID/HPRD) [PMID 12176984, 12438239, 17979178, 28514442, 33961781, 35271311 and 1 more]; YWHAQ (BIND/IntAct/BioGRID/HPRD) [PMID 12176984, 12364343, 12438239, 15161933, 17353931, 20618440 and 3 more]; YWHAZ (BIND/IntAct/BioGRID/HPRD) [PMID 12176984, 12438239, 12468542, 15161933, 16636147, 20618440 and 3 more]; ZP2 (BioGRID) [PMID 33961781].
TSC2 is in a complex with AXIN1 (CORUM) [PMID 15972957]; DVL1 (CORUM) [PMID 15972957]; GSK3B (CORUM) [PMID 15972957]; HERC1 (CORUM) [PMID 16464865]; TBC1D7 (IntAct/CORUM) [PMID 14681455, 22795129, 24529379, 24714658, 33436626]; TSC1 (IntAct/CORUM) [PMID 14651849, 14681455, 15780592, 15972957, 22795129, 24529379 and 2 more].